Organism: Homo sapiens
Source: Harmonizome dataset GO Biological Process Annotations 2023
Set type: biological process
Association: gene-biological process associations from curated gene annotations
Measurement: association by literature curation

Genes (27):
- SPC25 (SPC25 component of NDC80 kinetochore complex)
- BUB3 (BUB3 mitotic checkpoint protein)
- KLHL22 (kelch like family member 22)
- TPR (translocated promoter region, nuclear basket protein)
- ATM (ATM serine/threonine kinase)
- ZWILCH (zwilch kinetochore protein)
- BUB1 (BUB1 mitotic checkpoint serine/threonine kinase)
- NDC80 (NDC80 kinetochore complex component)
- ZW10 (zw10 kinetochore protein)
- ZNF207 (zinc finger protein 207)
- ZWINT (ZW10 interacting kinetochore protein)
- MAD2L2 (mitotic arrest deficient 2 like 2)
- APC (APC regulator of Wnt signaling pathway)
- BUB1B (BUB1 mitotic checkpoint serine/threonine kinase B)
- TRIP13 (thyroid hormone receptor interactor 13)
- KNTC1 (kinetochore associated 1)
- IK (IK cytokine)
- TTK (TTK protein kinase)
- MAD1L1 (mitotic arrest deficient 1 like 1)
- NUF2 (NUF2 component of NDC80 kinetochore complex)
- CDC20 (cell division cycle 20)
- HASPIN (histone H3 associated protein kinase)
- CENPF (centromere protein F)
- TEX14 (testis expressed 14, intercellular bridge forming factor)
- SPC24 (SPC24 component of NDC80 kinetochore complex)
- PLK1 (polo like kinase 1)
- MAD2L1 (mitotic arrest deficient 2 like 1)

Gene list: mitotic spindle checkpoint signaling
A mitotic cell cycle checkpoint that originates from the spindle and delays the metaphase/anaphase transition of a mitotic nuclear division until the spindle is correctly assembled and oriented, the completion of anaphase until chromosomes are attached to the spindle, or mitotic exit and cytokinesis when the spindle does not form. (Gene Ontology, GO_0071174)
Link: http://amigo.geneontology.org/amigo/term/GO_0071174
